Organism: Homo sapiens
Source: ChEA3 tissue library, adipose
Content: genes co-expressed with the factor in samples of this tissue

Co-expressed genes (300):
MBD3, COPE, SCAND1, TSSC4, RPUSD1, ADRM1, DVL1, ABHD16B, IRF2BP1, TBL3, TRMT61A, DOHH, MRPL4, CTU1, RAB40C, SLC39A3, OGFR, NCLN, C8orf82, CDC34, ZNHIT2, CHLSN, NR2F6, PUF60, ANTKMT,
PTDSS2, MRPS34, FAAP100, SLX9, ZNF672, MACROD1, TIMM13, SAC3D1, ATG4D, FBXW5, CCDC85B, PIAS4, CSNK1G2, POLRMT, MRPS12, FBXL15, SIRT6, MPG, ZNF524, MRM1, YIPF2, MRPL28, POP7, ADCK5, PEX10,
ABHD8, SELENOO, ENDOG, BCAT2, NT5C, NUDT16L1, BOP1, FASTK, ZNF837, CPTP, TMEM250, LRRC47, B3GAT3, MZT2B, STK11, BORCS6, LYPLA2, PWWP2B, COMMD5, DDX49, HSPBP1, ZNF768, FAM174C, TIGD5, ZNF771,
KIAA2013, TPGS1, PPP1R37, DDA1, DUS3L, TSR3, SLC66A1, EXOSC4, ARMC6, PTGES2, YIF1A, MCRIP1, MRPL38, MON1A, MIIP, HPS6, MED26, BSG, PRELID1, MRPS26, TMUB1, LONP1, TTLL12, NOSIP, ASPSCR1,
STRN4, UQCC4, APRT, TSEN34, SAMD1, UBTD1, ENTR1, PLEKHJ1, CIAO3, LRFN4, FAM53A, NFKBIL1, FPGS, LSM4, LMAN2, ZNF579, VPS37D, MLST8, SLC25A11, TMEM115, B3GALT6, GNB1L, JOSD2, ATAD3A, PIN1,
CTBP1, TAF6L, SARS2, SLC27A4, YIF1B, RBM42, NECAB3, ZGPAT, BBLN, ISOC2, SPHK2, PGP, PPAN, ZMYND19, ALG12, OXLD1, FBXW9, CACTIN, TWF2, PSMD3, PDF, TRABD, ECSIT, AC004967.7, AURKAIP1,
PYCR3, MAP2K2, AXIN1, PGAP6, RABL6, NOC2L, OAZ1, UBE2J2, CAVIN3, DGCR6L, FARSA, MLF2, POLD2, SGTA, ECI1, SDHAF1, CCDC106, GJD3, NR1H2, PAOX, PHPT1, PANK4, FLYWCH2, THAP4, SCO2,
GAMT, PTRH1, MPST, ENTPD6, E4F1, MRPL41, TUSC1, RHBDD3, TUBB6, UFSP1, ESRRA, SCYL1, CORO1B, TMEM161A, LRRC41, NACC1, UBXN6, RABEP2, PPP1R14B, RPS19BP1, JMJD4, CLUH, AP2A1, RRP1, RHOD,
RNH1, NDUFA11, DDT, PSMG3, MCRIP2, SSNA1, NHP2, IMPDH1, CLTA, THAP11, RPS6KA4, TIMM44, SCRIB, LRRC45, GNA11, THOP1, AP2S1, SPSB2, TMEM129, GFUS, ALKBH7, SURF2, TARBP2, RCC1L, DNAAF5,
PFKL, TM9SF1, PIGQ, DHX30, CCDC22, CYC1, PUSL1, DPP3, CAPN15, RNF40, SCAP, FDX2, ZNF668, CHMP1A, RPL36, ZBTB42, TUFM, GTPBP6, ADISSP, NDUFV1, SBF1, EIF4EBP1, PPP2R1A, BLOC1S4, ANKRD24,
AC002398.9, SPINDOC, HACL2, PIERCE1, ABHD17A, ARFRP1, YJU2, SPATA2L, ZBTB17, AKT1, ST6GALNAC4, TRAP1, RRP9, LRP3, TRAF7, CEP170B, CHCHD2, ADAT3, PRR22, GCAT, ARHGEF18, SSBP4, ZNRD2, MRPL57, NDUFS8,
NUDT8, AJM1, METRN, DEAF1, NICOL1, ANKRD9, COX8A, NAA38, TBCB, PEX6, SLC75A1, SELENOM, THAP7, VPS18, EVI5L, BOLA2B, BAD, GIPC1, RUVBL2, MRPS24, TMEM223, RAC3, TSPO, MTFP1, RPS2P32

Transcription factor: ZNF787 (zinc finger protein 787)
